# positive regulation of formation of translation preinitiation complex

Organism: Aspergillus nidulans FGSC A4
Source: Gene Ontology annotations
Aspect: biological process
Evidence codes: IEA electronic annotation

Any process that activates or increases the frequency, rate or extent of formation of translation preinitiation complex.

Genes annotated directly (1):
- ded1: involved in, IEA

Identifier: GO:1901195
Synonyms: activation of formation of translation pre-initiation complex; activation of translation preinitiation complex assembly; positive regulation of formation of translation pre-initiation complex; positive regulation of translation preinitiation complex assembly; up regulation of formation of translation pre-initiation complex; up regulation of formation of translation preinitiation complex
Parent terms: is a positive regulation of protein-containing complex assembly; is a regulation of formation of translation preinitiation complex
Regulates: positively regulates formation of translation preinitiation complex
